Organism: Homo sapiens
Source: Harmonizome dataset GO Biological Process Annotations 2025
Set type: biological process
Association: gene-biological process associations from curated gene annotations
Measurement: association by literature curation

Genes (14):
CHD7, LEF1, LRRC32, SMAD2, SMAD4, TGFB2, TGFB3, TGFBR2, TGFBR3, WNT11, WNT3A, WNT5A, WNT7A, WNT8A

Gene set: secondary palate development
Link: http://amigo.geneontology.org/amigo/term/GO:0062009
